Organism: Homo sapiens
Source: Harmonizome dataset GeneRIF Biological Term Annotations
Set type: biological term
Association: gene-biological term associations from literature-supported statements describing functions of genes
Measurement: association by literature curation

Genes (298):
ABCB1, ABCB11, ABCB7, ABCC11, ABCC4, ABCG2, ABL1, ACE, ACKR1, ADAMTS13, ADGRG1, ADIPOQ, AGTR1, AICDA, AKT1, ALDH1A1, ALDH1A2, ALDH1A3, ALK, APC, ARMCX2, ARTN, ASXL1, ATRX, AURKA,
AXL, B3GNT6, BAD, BCHE, BCL2, BCL2L1, BCL6, BCR, BDKRB1, BRAF, BRCA2, BSG, BST1, C3, CA2, CALCA, CALR, CASP12, CASP9, CASZ1, CAT, CAV1, CBL, CCL24, CCND1,
CD38, CD4, CD46, CD55, CD7, CD74, CD9, CD93, CDKN2A, CDKN2B, CEACAM6, CERT1, CFLAR, CFTR, CHD5, CMIP, COL1A1, CR1, CRP, CRTAC1, CSF3R, CTNNB1, CWC22, CXCL8, CXCR4,
CYP2C19, DDB2, DDR2, DEFB103B, DGUOK, DPYD, ECI2, EGFR, EGR1, EIF4E, EIF4EBP1, EIF4EBP2, EIF5A2, ELANE, ENPP2, ENTPD1, EPHA1, EPHX1, ERBB2, ERBB3, ESR1, ESR2, EWSR1, EZH2, F13A1,
F2, F5, F8, FABP4, FAS, FASLG, FGF14, FGF2, FGF23, FGFR1, FGFR2, FGFR3, FLG, FLI1, FOXM1, FOXP1, FOXP3, FPR2, FRMD7, GAB1, GALNT12, GATA1, GATA2, GBF1, GDF15,
GDNF, GHR, GJB1, GLI1, GLI3, GLUD2, GRIN2B, GSK3A, GSK3B, GSTM1, GSTT1, HAVCR2, HLA-DRB1, HLA-G, HMGB1, HNRNPH1, HNRNPH2, HTATIP2, IFNG, IFNGR1, IFNGR2, IGAN1, IGF1R, IGF2, IGFBP2,
IGH, IL10, IL12A, IL12B, IL1B, IL37, IL4, IL5, IL6, IL9, INHBA, ITGA2, ITGA2B, ITGB1, ITGB2, ITGB3, JAG1, JAK2, JAK3, KCNE5, KCNH2, KCNJ10, KCNJ2, KIF1B, KIT,
KL, KLF6, KRAS, LAMP1, LAMP2, LGALS3, LGALS9, LILRB1, LMNB2, LMTK3, LYN, MAG, MAP2K1, MAP2K2, MAPK7, MDK, MECP2, MEST, MET, MIR125B1, MIR199B, MIR221, MIR222, MIR34A, MIR375,
MIR452, MIR551B, MIRLET7C, MLH1, MMP9, MSN, MT-ND4, MT1G, MTHFR, MTOR, MUC1, MYB, MYC, MYOCD, NAMPT, NF1, NFKB1, NOTCH1, NPHS1, NRAS, NRG1, OPTN, PDGFRA, PIGA, PIK3CG,
PLAUR, PLK1, POSTN, PRKCB, PRNP, PROC, PROS1, PRP4K, PTEN, PTPN1, PTPN11, PTPN6, RAB6C, RASSF1, RET, RNF19A, RPS14, RRM1, RRM2, SBDS, SCN5A, SCN9A, SDS, SELENON, SELP,
SERPINA1, SERPING1, SETBP1, SLC11A1, SLC25A6, SLC27A4, SLC40A1, SLC7A5, SLPI, SMO, SOD1, SPAG11B, SPP1, SRC, SRR, SRSF10, STK11, TAL1, TCF4, TCF7, TERC, TERT, TET2, TF, TFPI,
TGFB3, TGM2, THPO, TINF2, TLR4, TLR5, TNF, TNFRSF14, TNFRSF17, TNFSF10, TP53, TP63, TREM1, TWIST1, TYMP, UGDH, UMPS, UPF1, VDR, VWF, WAS, XBP1, XIAP

Gene set: acquired
